# Pesampator

Organism: Homo sapiens
Source: Probes & Drugs

Targets (4):
- GRIA4 (glutamate ionotropic receptor AMPA type subunit 4): positive allosteric modulator; drug target
- GRIA2 (glutamate ionotropic receptor AMPA type subunit 2): positive allosteric modulator; drug target
- GRIA1 (glutamate ionotropic receptor AMPA type subunit 1): positive allosteric modulator; drug target
- GRIA3 (glutamate ionotropic receptor AMPA type subunit 3): positive allosteric modulator; drug target
